peptide-O-fucosyltransferase activity
Arabidopsis thaliana, Gene Ontology annotations

Catalysis of the transfer of an alpha-L-fucosyl residue from GDP-beta-L-fucose to the serine hydroxy group of a protein acceptor.

Identifier: GO:0046922
Parent terms: is a fucosyltransferase activity; is a catalytic activity, acting on a protein
Aspect: molecular function
Evidence codes: IBA biological aspect of ancestor; IDA direct assay; IEA electronic annotation

Genes annotated directly (4):
- AT5G50420 (O-fucosyltransferase family protein): enables, IEA; IBA
- SPY (Tetratricopeptide repeat (TPR)-like superfamily protein): enables, IDA PMID:28244988; IEA; IBA
- AT1G53770 (O-fucosyltransferase family protein): enables, IEA; IBA
- AT1G17270 (O-fucosyltransferase family protein): enables, IEA; IBA
